Organism: Homo sapiens
Source: Harmonizome dataset PFOCR Pathway Figure Associations 2023
Set type: pathway

Genes (17):
ACAT2, ACD, ACLY, ACOT2, CDIPT, CERS4, ELOVL2, GLYCTK, GPI, HMGCS2, LSS, PEMT, PGD, PGLS, RPE, RPIA, SMO

Gene set: PMC3234268__F5
Genome Characterization of the Oleaginous Fungus Mortierella alpina (Pathway Figure Optical Character Recognition, )
Study: PMC3234268
Link: https://pfocr.wikipathways.org/figures/PMC3234268__F5.html
